Organism: Homo sapiens
Source: miEAA, miRPathDB Reactome mature

microRNAs (13):
- hsa-miR-651-3p
- hsa-miR-27a-3p
- hsa-miR-1276
- hsa-miR-374c-3p
- hsa-miR-24-3p
- hsa-miR-30a-3p
- hsa-miR-125b-5p
- hsa-miR-579-3p
- hsa-miR-378a-3p
- hsa-miR-22-3p
- hsa-miR-4765
- hsa-miR-5696
- hsa-miR-206

microRNA set: KSRP (KHSRP) binds and destabilizes mRNA
